GO term: positive regulation of mating projection assembly
Species: Aspergillus nidulans FGSC A4
Database: Gene Ontology annotations
Description: Any process that activates or increases the frequency, rate or extent of mating projection assembly.
Identifier: GO:1902917
Synonyms: up regulation of mating projection assembly; up-regulation of mating projection assembly; upregulation of mating projection assembly
Parent terms: is a regulation of mating projection assembly; is a positive regulation of developmental process; is a positive regulation of plasma membrane bounded cell projection assembly; part of positive regulation of conjugation with cellular fusion
Regulates: positively regulates mating projection formation
Aspect: biological process
Evidence codes: IEA electronic annotation

Genes annotated directly (1):
- ANIA_07030 (phosphatidylinositol-3-phosphate-binding protein BEM1): involved in, IEA
